gastric small cell carcinoma
Homo sapiens, Harmonizome dataset DISEASES Text-mining Gene-Disease Association Evidence Scores

Set type: disease
Association: gene-disease associations from automated text-mining of biomedical literature
Measurement: association by text-mining

Genes (10):
- SYP (synaptophysin)
- CHGA (chromogranin A)
- ENO2 (enolase 2)
- CNN1 (calponin 1)
- PTPRC (protein tyrosine phosphatase receptor type C)
- TAGLN (transgelin)
- NCAM1 (neural cell adhesion molecule 1)
- ZNF135 (zinc finger protein 135)
- B3GAT1 (beta-1,3-glucuronyltransferase 1)
- HBA2 (hemoglobin subunit alpha 2)
